Organism: Drosophila melanogaster
Source: FlyBase gene groups

Members (6):
CG40470, CG9806, CG4467, Taf2, CG2111, CG6071

Gene group: M1 non-peptidase homologs (M1-NPH)
Identifier: FBgg0001492
Parent terms: subgroup of Metallo-type non-peptidase homologs (M-NPH); subgroup of Peptidase family m1 (M1)
